negative regulation of centrosome duplication
Homo sapiens, Gene Ontology annotations

Any process that decreases the frequency, rate or extent of centrosome duplication. Centrosome duplication is the replication of a centrosome, a structure comprised of a pair of centrioles and peri-centriolar material from which a microtubule spindle apparatus is organized.

Identifier: GO:0010826
Parent terms: is a regulation of centrosome duplication; is a negative regulation of centrosome cycle
Regulates: negatively regulates centrosome duplication
Child terms with annotated genes: negative regulation of centriole replication (7)
Aspect: biological process
Evidence codes: IDA direct assay; IEA electronic annotation; IMP mutant phenotype

Genes annotated directly (4):
- CCNF (cyclin F): involved in, IDA PMID:20596027; IEA
- NPM1 (nucleophosmin 1): involved in, IMP PMID:16041368
- CENATAC (centrosomal AT-AC splicing factor): involved in, IDA PMID:31722219; IMP PMID:34009673
- TMEM67 (transmembrane protein 67): involved in, IMP PMID:19515853

Further genes annotated to more specific terms (7):
- BRCA1 (BRCA1 DNA repair associated)
- RBM14 (RNA binding motif protein 14)
- SAXO6 (stabilizer of axonemal microtubules 6)
- TRIM37 (tripartite motif containing 37)
- KAT2B (lysine acetyltransferase 2B)
- KAT2A (lysine acetyltransferase 2A)
- CDK5RAP2 (CDK5 regulatory subunit associated protein 2)
